# establishment of endothelial intestinal barrier

Organism: Sus scrofa
Source: Gene Ontology annotations
Aspect: biological process
Evidence codes: IBA biological aspect of ancestor; IEA electronic annotation

The establishment of a barrier between endothelial cell layers of the intestine to exert specific and selective control over the passage of water and solutes, thus allowing formation and maintenance of compartments that differ in fluid and solute composition.

Genes annotated directly (5):
- F11R (F11 receptor): involved in, IEA
- RAP2C (RAP2C, member of RAS oncogene family): involved in, IEA
- RAPGEF2 (Rap guanine nucleotide exchange factor 2): involved in, IEA
- TJP1 (tight junction protein 1): involved in, IBA
- TJP3 (tight junction protein 3): involved in, IBA

Identifier: GO:0090557
Parent terms: is a establishment of endothelial barrier
